Phenotype: Epiphyseal dysplasia
Species: Homo sapiens
Database: Human Phenotype Ontology gene annotations
Identifier: HP:0002656
Synonyms: Abnormal development of the ends of long bones in arms and legs
Parent terms: is a Skeletal dysplasia; is a Abnormal epiphysis morphology

Genes with this phenotype in their diseases (31):
- ARSB (arylsulfatase B): mucopolysaccharidosis type 6 (OMIM:253200)
- B3GALT6 (beta-1,3-galactosyltransferase 6): Ehlers-Danlos syndrome, spondylodysplastic type, 2 (OMIM:615349); spondyloepimetaphyseal dysplasia with joint laxity, type 1, with or without fractures (OMIM:271640)
- CANT1 (calcium activated nucleotidase 1): multiple epiphyseal dysplasia 7 (OMIM:617719, 2/2)
- CDKN1C (cyclin dependent kinase inhibitor 1C): IMAGe syndrome (OMIM:614732)
- COL11A2 (collagen type XI alpha 2 chain): Autosomal recessive otospondylomegaepiphyseal dysplasia (ORPHA:1427, frequent); otospondylomegaepiphyseal dysplasia, autosomal dominant (OMIM:184840); otospondylomegaepiphyseal dysplasia, autosomal recessive (OMIM:215150)
- COL2A1 (collagen type II alpha 1 chain): multiple epiphyseal dysplasia, Beighton type (OMIM:132450)
- COL9A1 (collagen type IX alpha 1 chain): Stickler syndrome, type 4 (OMIM:614134, 13/13); Autosomal recessive Stickler syndrome (ORPHA:250984, very frequent)
- COL9A2 (collagen type IX alpha 2 chain): epiphyseal dysplasia, multiple, 2 (OMIM:600204, 4/4); Autosomal recessive Stickler syndrome (ORPHA:250984, very frequent)
- COL9A3 (collagen type IX alpha 3 chain): epiphyseal dysplasia, multiple, 3 (OMIM:600969); Autosomal recessive Stickler syndrome (ORPHA:250984, very frequent)
- COMP (cartilage oligomeric matrix protein): multiple epiphyseal dysplasia type 1 (OMIM:132400, 1/1)
- DPYD (dihydropyrimidine dehydrogenase): Dihydropyrimidine dehydrogenase deficiency (ORPHA:1675, occasional)
- DYM (dymeclin): Dyggve-Melchior-Clausen disease (ORPHA:239, frequent)
- EIF2AK3 (eukaryotic translation initiation factor 2 alpha kinase 3): Wolcott-Rallison syndrome (OMIM:226980, 3/3)
- EXTL3 (exostosin like glycosyltransferase 3): immunoskeletal dysplasia with neurodevelopmental abnormalities (OMIM:617425)
- FLNB (filamin B): spondylocarpotarsal synostosis syndrome (OMIM:272460)
- GEMIN4 (gem nuclear organelle associated protein 4): neurodevelopmental disorder with microcephaly, cataracts, and renal abnormalities (OMIM:617913, 1/3)
- GNS (glucosamine (N-acetyl)-6-sulfatase): mucopolysaccharidosis type 3D (OMIM:252940, 1/3)
- HSPA9 (heat shock protein family A (Hsp70) member 9): even-plus syndrome (OMIM:616854)
- KIF22 (kinesin family member 22): Spondyloepimetaphyseal dysplasia with joint laxity, leptodactylic type (ORPHA:93360, very frequent)
- KIF7 (kinesin family member 7): Macrocephaly with Multiple Epiphyseal Dysplasia and Distinctive Facies (OMIM:607131, 5/5)
- LOXL3 (lysyl oxidase like 3): Autosomal recessive Stickler syndrome (ORPHA:250984, very frequent)
- LTBP3 (latent transforming growth factor beta binding protein 3): geleophysic dysplasia 3 (OMIM:617809)
- MATN3 (matrilin 3): multiple epiphyseal dysplasia type 5 (OMIM:607078)
- NPR2 (natriuretic peptide receptor 2): tall stature-scoliosis-macrodactyly of the great toes syndrome (OMIM:615923)
- PTH1R (parathyroid hormone 1 receptor): Eiken syndrome (ORPHA:79106, very frequent)
- RNU4ATAC (RNA, U4atac small nuclear): Roifman syndrome (ORPHA:353298, frequent); Lowry-Wood syndrome (ORPHA:1824, very frequent)
- RNU6ATAC (RNA, U6atac small nuclear): Mendez-Johnson immunoneurologic syndrome (OMIM:621585, 2/2)
- SLC26A2 (solute carrier family 26 member 2): multiple epiphyseal dysplasia type 4 (OMIM:226900)
- TMEM165 (transmembrane protein 165): TMEM165-congenital disorder of glycosylation (OMIM:614727)
- TRPV4 (transient receptor potential cation channel subfamily V member 4): metatropic dysplasia (OMIM:156530, 13/18)
- XYLT1 (xylosyltransferase 1): Desbuquois dysplasia 2 (OMIM:615777, 7/7)
